Compound: PD004853
Species: Homo sapiens
Database: Probes & Drugs

Targets (7):
- CHEK1 (checkpoint kinase 1): biochemical pActivity 5.14
- FGFR1 (fibroblast growth factor receptor 1): inhibitor; biochemical pActivity 5.85
- FLT1 (fms related receptor tyrosine kinase 1): inhibitor; biochemical pActivity 6.14
- GSK3B (glycogen synthase kinase 3 beta): biochemical pActivity 6.13
- KDR (kinase insert domain receptor): inhibitor; biochemical pActivity 5.48
- PDGFRB (platelet derived growth factor receptor beta): inhibitor; biochemical pActivity 5.47
- PDPK1 (3-phosphoinositide dependent protein kinase 1): biochemical pActivity 5.57
